NEUROD4 (Homo sapiens): relations recorded in curated interaction databases

NEUROD4 interacts with ADPRS (BioGRID) [PMID 33961781]; GABRB1 (IntAct/BioGRID) [PMID 21988832]; LRRN2 (IntAct/BioGRID) [PMID 21988832]; MAGEB4 (IntAct/BioGRID) [PMID 32296183]; PIN1 (IntAct/BioGRID) [PMID 32296183]; POTEF (BioGRID) [PMID 33961781]; SRP19 (BioGRID) [PMID 33961781]; TCF12 (BioGRID) [PMID 33961781]; TCF3 (BioGRID) [PMID 33961781]; TCF4 (IntAct/BioGRID) [PMID 32296183].